Organism: Gallus gallus
Source: Gene Ontology annotations
Aspect: biological process
Evidence codes: IBA biological aspect of ancestor; IEA electronic annotation; ISS sequence or structural similarity

Genes annotated directly (4):
- FERMT3 (FERM domain containing kindlin 3): involved in, IBA; IEA
- ITGB2 (integrin subunit beta 2): involved in, IBA; IEA
- JAM2 (junctional adhesion molecule 2): involved in, IBA
- SYK (spleen associated tyrosine kinase): involved in, ISS

Genes annotated directly: involved in, IEA (8):
- APOA4 (apolipoprotein A4)
- EZR (ezrin)
- ITGA4 (integrin subunit alpha 4)
- ITGB1 (integrin subunit beta 1)
- MSN (moesin)
- NT5E (5'-nucleotidase ecto)
- PECAM1 (platelet and endothelial cell adhesion molecule 1)
- TNIP1 (TNFAIP3 interacting protein 1)

Further genes annotated to more specific terms (10):
- A0A8V0X690
- ADD2 (adducin 2)
- BMP7 (bone morphogenetic protein 7)
- GCNT1 (glucosaminyl (N-acetyl) transferase 1)
- LOC107049666 (integrin beta-7-like)
- MADCAM1 (mucosal vascular addressin cell adhesion molecule 1)
- PODXL2 (podocalyxin like 2)
- SELE (selectin E)
- SELP (selectin P)
- SEMA4D (semaphorin 4D)

GO term: leukocyte cell-cell adhesion
The attachment of a leukocyte to another cell via adhesion molecules.
Identifier: GO:0007159
Synonyms: leukocyte adhesion; leukocyte cell adhesion
Parent terms: is a cell-cell adhesion
Child terms with annotated genes: leukocyte adhesion to vascular endothelial cell (12); leukocyte aggregation (4)
